Organism: Homo sapiens
Source: ChIP-Atlas target genes
Method: ChIP-seq peaks within 1 kb of the transcription start site, averaged over public experiments; at most 1,000 genes are listed

Genes ranked by mean peak score (1000):
MTRNR2L2, MTRNR2L8, NPAS4, XKR7, IQSEC3, HTR5A, ALKBH3, TBC1D19, ALG10B, WDR36, GTF3C3, NUF2, INTS12, GSTCD, MED23, FAM227B, DTWD1, STX16, RGPD2, RGPD1, PEX3, ADAT2, NME1-NME2, NME1, MRPS31,
DCP1A, CDK5RAP1, COX16, SNRPB2, USPL1, HMGB1, PLEKHM3, TRIP4, DCAF10, RPS7, TMEM242, OPA1, MRPL44, FRA10AC1, MRPL39, TRDMT1, GLRA1, BSDC1, MRPL3, USP30, INSM2, SDHAF3, LRRC59, RBBP5, DPY19L4,
COMMD2, DDX18, DMAP1, SF3A3, KANSL3, RPL37, STX18, GTF2H2C_2, MTF2, CELSR3, IFT56, TACO1, SAR1B, NDUFS3, KBTBD4, RAB37, TSLIG3B, CCAR2, DDX1, GTF2H2, SSBP1, VTA1, NMBR, SLC44A1, GTF2H2C,
MNAT1, METTL9, TOP3B, AP3S2, TEFM, NDUFAF5, ESF1, LRRC37A3, WASHC2C, SF3B6, FAM228B, MRPS18C, HELQ, COPS7B, DSTYK, ALG10, TPRKB, RPS20, MRPL16, IPO4, POLR2J3, AAR2, RAD54L2, TATDN3, NSL1,
SEC22B, SLC25A51, TPK1, NUP54, BMS1, ZNF391, RBM45, KCNJ15, AURKAIP1, INO80C, MTIF2, C17orf75, ARL14EP, MTMR9, CPLX2, CCNC, KLHL20, TVP23B, RTTN, STAT3, SLC35A3, MOB4, ZNF165, SLC24A1, MFF,
INTS14, ZNF501, MTERF1, DYNLRB2, DNAJC24, DCDC1, IFT38, MRPL40, HIRA, ZBTB45, LONP2, ABCC11, SLC39A3, H4C12, ITGB3BP, EFCAB7, CTNNB1, AGK, AARS2, CHGB, PSMD6, MITD1, FOXJ3, PAFAH2, MRPL21,
IGHMBP2, DHX8, UTP3, FAM133B, CDC16, TMEM41A, PPIP5K2, GIN1, TSEN15, WDR11, RARS1, TMA16, NUP107, RBM28, KRR1, CBX1, RANBP2, ERCC6L2, SCFD1, TIGD1, EIF4E2, SNRPB, LDAH, TTC14, POLR3B,
TOR1AIP1, MRPS23, RRP15, CSTPP1, MMADHC, RABGAP1, PTPN4, SRFBP1, ABT1, YWHAQ, TMEM222, SRRM3, CCDC88A, PSMF1, CYB5R4, NHLRC1, CRB1, TOX4, RAB2B, CPPED1, JRK, YPEL3, TMEM101, NDUFS7, PDE11A,
GOT2, SCAND1, ZC3HC1, EPHA10, DNAJC25-GNG10, DNAJC25, ZSCAN30, CCNL1, L1CAM, DCLRE1B, AP4B1, ZMPSTE24, NSA2, GFM2, NDUFA12, SNRPD1, HUS1, FRG1, EIF3F, RUVBL1, ZSCAN12, DHX40, DRG2, BNIP1, EXOC2,
UCHL5, RO60, ATP5MC2, AQR, CDC73, DRAP1, C11orf68, FEM1C, EEFSEC, SLC33A1, SEC13, ZSCAN22, WDR24, CCDC59, BOD1L1, TANK, NR1H3, ACP2, SECISBP2L, NET1, SAMD4B, LARS2, BARHL1, NOC3L, NDUFB7,
EIF2D, GFM1, SREK1IP1, CWC27, RTEL1, COMMD9, ABCA3, KDM1A, MARCHF7, WDR74, METTL2A, HNRNPA1L2, STAG1, ATR, NDUFAF1, SLC25A21, LSM5, YARS1, S100PBP, LRIF1, DTD2, ZFP30, TAMM41, ZC3H6, UQCC6,
LUC7L2, FMC1-LUC7L2, MEMO1, WTAP, SOD2, C10orf88, KDM3A, RPF1, PCID2, CUL4A, ZNF609, MRPS33, POLR2M, CCZ1B, DUS2, DDX28, SPG11, EEF2K, ZSCAN9, CEP120, ZNF846, GTF2B, VPS25, NUP153, WASHC2A,
LSG1, IRF9, TTC4, DPP8, API5, MED4, INO80B, NOL7, TSN, SNAP47, JMJD4, AGGF1, TMEM170A, RFC1, POLR1F, PPM1H, SST, SELENOH, MAPK8IP2, BRF2, ZNF23, UTP11, HEATR5A, GALK2, COPS2,
EXD2, POLR2C, WDR70, ATXN2L, POLE4, SLC35B1, JMJD1C, ZNF286A, ZNF843, CRBN, TSFM, PPP4R3B, C2CD5, NBN, RPL27, SEC62, TUBGCP3, RBM17, MRPL58, RIF1, RABGGTA, NFE2L2, ZNF570, ZNF569, TTC5,
MPHOSPH10, MCEE, NUS1, PRPF18, COPS8, SURF6, RAB18, C18orf21, PET117, KAT14, POLR3E, MDP1, SPRYD7, HNRNPD, PPIL1, FITM2, EIF2B3, NCOA3, CWC25, PYROXD1, ZNF461, ZSCAN25, GATB, DR1, NDUFC2-KCTD14,
NDUFC2, THUMPD1, HINT3, RPS15, COMMD1, UGGT1, RAB30, PRRG2, NOSIP, TUT1, ARL6IP1, ASB6, EIF1AD, BANF1, ZCCHC4, ZNF596, TTC32, PARL, SLC39A13, KIF15, KIAA1143, SUGT1, NEURL2, CTSA, VRK2,
WDR48, SCN11A, PSMD3, ANKRD36C, PSMC1, DDX19A, NAA20, MRPS35, ZNF518A, RPL38, CDKL3, RWDD1, CHCHD2, SLC30A6, SMARCD2, CLTC, TDRD7, PRMT5, HECTD1, VPS33A, USP15, TRIAP1, H4C3, ERLIN2, TRMT61B,
SEC14L1, ERI1, SAAL1, ZCCHC7, KIAA1586, KLHL12, STOML2, COX7A2, TMEM68, TGS1, HDAC2, KDM3B, PIP4P2, SCAF11, GCFC2, RPL5, ZNF770, SF3B5, TIGD6, HMGXB3, TBC1D13, NECAP2, TDP2, ZNG1E, ACOT13,
PPARD, TBL3, LZTFL1, RTF2, HEMK2, MRPL53, SMIM8, GARS1, UBE2D3, TMEM230, PRKCE, SNAP25, DDX46, FEM1B, TMTC2, C8orf33, RNF43, GORASP2, CSTF1, C19orf53, AURKA, POLR1H, GINS3, FANCL, RINT1,
NOL11, INTS5, TRAF6, RAG1, NUDT15, ANKRD36, ZNF26, NSFL1C, CD274, NPPB, MBIP, ARHGEF12, POLDIP3, NRL, DCAF11, SNAPC5, RBSN, SRSF11, RAB5IF, RMND1, MAN2C1, DCPH1, SRP9, DCUN1D5, R3HCC1,
PGGT1B, KCTD5, ZNG1C, PRDX1, SVIP, IDH3B, CA2, C6orf89, MTR, MRPL1, TMEM167B, RMDN2, LOC101928764, SNRPE, DIAPH1, PNPT1, DYNLT2, MFAP3, FAM114A2, ERMARD, PCBP2, PKN2, MARCHF8, TCAF2, TRMT10C,
GRPEL2, TMEM208, FBXL9P, LAMTOR5, MTHFD2L, XRN2, ZNF268, ZNF721, PIGG, CCDC83, TOMM5, TM9SF4, EXOSC6, PIGBOS1, PIGB, SMG7, VWC2L, ZBTB40, ASF1A, UNC80, P4HA1, NMNAT1, LZIC, TSPAN10, NPLOC4,
ZNF256, TCTN3, EPB41L4B, TBPL1, DNAH7, RNF6, SLC7A6OS, PRMT7, EIF5A2, UBE4A, GBA1, EDC4, CDIPT, RPS14, RPS6, SPAG16, PCDH9, WDFY1, SLC35F5, RPTOR, KLLN, FAM162A, MIX23, PPA2, CFAP298-TCP10L,
CFAP298, SH3GL1, ARID2, GOSR1, PCNP, STAT1, TPR, ODR4, HEXA, CGGBP1, RPL31, OSBPL8, ARL8B, SNRPC, PIKFYVE, FUS, CCDC174, NDUFS4, FKTN, FASTKD2, EPS8, TTI2, MTBP, MRPL13, SOS1,
E2F6, CTSO, TIPARP, DUS1L, CCDC50, TCF12, XTBD1, ACTR3, FZD1, SUGCT, STMP1, RPS3A, MPLKIP, MAGOHB, NABP1, SLMAP, PAXBP1, ATP5MC3, PMPCB, NCBP3, ZNF426, NGDN, LRRC40, FBXO22, COPS4,
AP2B1, TRIB1, TOMM6, TRMT6, MCM8, FGFBP3, TRMO, LIG4, ABHD13, METTL8, DCAF17, ACOX3, WWOX, FXN, SRSF7, MDC1, FBXW2, TRMT44, C3orf38, PRICKLE4, FRS3, FAM149B1, ECD, FAN1, CCNT2,
GEMIN5, TAF7, SH2B1, MRPS15, GCLC, KAT6A, ZNG1A, SMN2, SMN1, MIA2, KIF16B, EPRS1, TXNDC9, RPL22L1, EIF5B, CCDC144A, CAPS2, FMC1, OSGEPL1, STMN3, HMGCR, SPNS1, NSUN5, THBS4, SSNA1,
MTX3, CMTR2, ANAPC2, TSSC4, ERCC5, ANKRD46, U2SURP, TTLL12, SUMF1, LIN54, HIPK1, NOXA1, ERMP1, TTLL4, CAMLG, SEPSECS, FBXO38, LHFPL5, FBXO33, MTOR, PPIG, CETN3, CAAP1, TRPC4AP, RBIS,
RBBP9, AASDH, MRPS10, DNMT3A, MTRNR2L9, GDAP1, GCA, PDE1C, LAMP1, ZNG1F, ERLEC1, ASB3, FNDC3B, TRMT5, SLC38A6, SMG8, UQCC1, HBS1L, MMAA, LEMD2, ZNF337, DHDDS, CHD8, ICE2, DHRS4L2,
LRRD1, SNX17, EIF2B4, IFTAP, DUSP12, ABCC6, ZNF451, CFAP69, MAPK1IP1L, TMEM106B, ARMH3, TAP2, ZNF212, MRPS14, DCP1B, SIKE1, RSRC1, MLEC, SACK1D, HIBCH, STEAP1, RPL26L1, NGEF, VWA8, PPIL4,
CREBL2, ANGEL1, SNRNP200, SLC25A32, DCAF13, VPS13B, CEP85, EEF1A1, C1orf74, ZNF3, PBLD, HNRNPH3, THUMPD3, NUP214, EIF3G, ZNF579, SEC23A, ADPRHL1, PALB2, DCTN5, ARHGAP39, TADA1, PLS1, FBXO34, CCDC150,
MTX2, AATF, SRP19, PSMD14, AP3B1, SNX5, MGME1, ZER1, KPNB1, ZNHIT6, TNPO1, PUM3, NRBF2, FASTKD1, H4C15, H4C14, SMIM12, PKP4, CSPP1, CALM2, ANKRD17, MARCHF4, MAGOH, G6PC3, SLX9,
SRGAP1, EPS15, SCO1, KNL1, ADPRM, PYURF, PIGY, HERC3, DNTTIP2, CTR9, AGFG1, RAD50, VGF, SRP54, NCOA5, METAP1, PIK3R3, EPM2A, TTC33, CPSF1, ATIC, CLK1, MTLN, HEATR1, ZNF528,
WDR89, SSBP2, MYCBP2, BIRC2, VPS29, RAD9B, IARS1, MCOLN1, HES3, UTP25, PPIL3, NIF3L1, KATNA1, CFAP20, HMGN4, STAM2, SECISBP2, RPS29, POMP, CCT8, UNC50, COA5, MCAT, EIF2B5, TAF11,
NDUFAF6, DNAJC2, TOB2, TNFAIP3, KDM2A, TAF3, CILK1, SLC25A36, HSPE1-MOB4, HSPE1, HSPD1, FBXO4, NFKBIA, RALGAPA1, ZNF484, PPP2CB, ALKBH2, AHCY, RFC3, CFAP418, EBAG9, CRADD, CCDC107, BRIX1, ANKAR,
FYRD1, RTN4, MMUT, CENPQ, SLC9B1, HPCA, TNFRSF21, MAPK14, GABPA, ATP5PF, SUPT3H, RAD52, PLCB1, H4C11, ZNF292, CENPW, ZNF350, UBFD1, ITPR1, EARS2, METTL2B, KIFAP3, ACBD6, OMA1, KDM4D,
DAB1, CWC15, ATAD2B, LRP12, DNAJC19, NAT10, EFTUD2, DNAAF19, ATG16L1, ATAD5, TOMM22, ZCWPW2, AZI2, RNF141, KIAA1958, CGRRF1, HSDL2-AS1, TRIP11, VPS72, GPATCH3, SEM1, PABIR1, PPP6C, SIRT4, CDIP1,
IQCH, AAGAB, TRUB2, SIRT1, COQ4, PUM1, KMT2C, EIF1B, CCT4, RGPD8, RGPD6, RGPD5, DIS3L2, POLR2J, TYW3, NDUFA6, ELF2, CRYZ, TTI1, SUPT7L, SLC4A1AP, SENP1, RPRD1B, PFKM, LARP1,
SMIM10L1, PRH1-TAS2R14, RNF149, RB1, STK17A, LRRC37B, ZFP1, LONP1, CRKL, CATSPERD, NDUFB6, ZKSCAN2, TBL1X, MYLIP, FDXACB1, CFAP68, RRN3, FANCD2, ANAPC5, ZNF529, LNPEP, EXO5, ZNF221, SCAND3, SNF8,
STEAP2, NR1H2, NOP16, HIGD2A, FAF1, FAAH, ZNF25, TFPT, PRPF31, STK38L, DEF6, VCPKMT, TINF2, SDR39U1, SARAF, PRIM2, RNASEH1, SPOP, GTPBP10, ADPRS, SACM1L, MAT2A, IL1RAP, TCERG1, CALM1

Factor: CBX5 (chromobox 5)
